Organism: Mus musculus
Source: DIANA-TarBase v9 (part 3 of 3)

Targets supported by HITS-CLIP, continued:
Thoc5, Ctnnb1, AU040320, Kbtbd12, Ap5b1, Chrac1, Tgfbr3, Usp22, Pla2g6, Uck2, Tiparp, Lime1, Lsm12, Aggf1, Polr3b, Smg7, Hsdl1, Ncstn, Aldh2, Fam117b, Sepsecs, Cdk16, Zfp667, Etfb, Smurf1,
Nsd2, C1qtnf9, Otud1, Cramp1, Rnf7, Larp7, Add2, Pcid2, Dbt, Habp2, Cbx6, Dnah8, Bmpr1a, Plxnb2, Bphl, Fmo1, Sar1a, Icos, Fam43a, Tmem175, Tshz1, Pex5, Rmp24, Acsl4, Ank2,
Crkl, Plxnb1, Etv3, Idh2, Coq10b, Gdi1, Vim, Dzip1, Map4k2, Man1a, Slc27a5, Nab2, Rnf217, Nipsnap1, Rabgap1l, Hps3, Snx7, Dnajc7, Pcgf5, Serp1, Mbnl1, Bptf, Vps16, Tpr, Aste1,
Egln2, Prune1, Gm27029, Slc15a2, Csnk2a2, Lingo1, Dram2, Tmem11, Ly6d, Metap1, Csf2rb, Prkaa2, Zfp365, Pde8a, Maf, Coro2b, Atp10d, Mapkapk3, Setbp1, Shoc2, Pcsk4, Dync1h1, Maskbp3, Mettl25, Cldn2,
Yipf6, Ugt2b36, Rbm18, Nfib, Peg3, Gcdh, Sphkap, Brca1, Gramd1a, Ndufa13, Lmbr1l, Ripor1, Slc50a1, Edc4, Usp11, Kpna6, Ahcyl1, Mypop, Sh3glb2, Wapl, Cxcr6, Xylb, Ifitm2, Xkr9, Vtn,
Def6, Nme1-nme2, Slc20a2, Plekho1, Slc25a23, Nup58, Caml, Eftud2, Stim2, Reps1, Tex261, Hspa4l, Troap, Clpx, Stk17b, Txnl1, Pcdhga12, B4gat1, Ak3, Foxo1, Ski, Cmtm4, Rnf138, Cdkn2c, Arnt,
Glyctk, Daam1, Usp47, Vcam1, Pole, Rnf213, Dck, Ulk3, Grin2b, Casp8ap2, Abca7, Kti12, Zbtb43, Rgmb, Lman2l, Serpinb9, Ddx47, Tpx2, Dhtkd1, Tcf20, Arap1, Cyp3a11, Ppcs, Lgals9, Cd3d,
Heatr3, Pign, 2310061I04Rik, Ppp1r15a, Ptpn21, Fam161a, Nrf1, Herpud2, Atp2c1, Dlst, Taf4b, Fnip1, Tacc2, Derl2, Igdcc4, Rab5c, Zswim5, Tyro3, Gm45837, Zfp202, Pcdhga3, Ifi203, Nr5a2, Nectin3, Pikfyve,
Tmem156, Utp20, Ccr7, Poc1b, Kmo, Gbp4, Pea15a, Maneal, Slc12a5, Slc2a3, Casd1, Cherp, Dcaf4, Slc43a2, Cldn12, Igsf9, Ifng, Abcd4, Rnf128, H2ac8, Bloc1s6, Zmiz1, Fam76b, Tmem222, Habp4,
Cdkn2d, Calu, Sptlc1, Hcfc2, Sh3bp2, Pgm2l1, Sdhaf3, Rpl22, B3galnt1, Cc2d1a, Cep120, Pgap4, Clmn, Abhd17c, Nup107, Atmin, Ncoa1, Chmp7, Fzd5, Rcan1, Sucla2, Btg1, Gsta3, Eif2b4, Tfdp2,
Tmem168, Mamdc2, Adcyap1r1, Cnot2, Rassf4, Mcrip2, Sulf2, Ak2, Apom, Mlxip, Acer3, Zc3h12d, Elovl1, Asb15, Specc1, Cebpd, Arhgef6, Amfr, Ppp2r5d, Med13, Iftap, Plekhm2, Gtf2i, Golga2, Txnrd1,
Rnf44, Prpf31, Adi1, Siral2, Nfrkb, Ppp2r2a, Optn, Ghitm, Samd9l, Dnaja2, Ndrg3, N4bp2, Agps, Rbm15b, Dennd2b, Sirt1, Lypla2, Ehd3, Col15a1, Mcat, Rnf38, Kcnk9, Ldlr, Usp20, Ppp1r3d,
Mn1, Fem1c, Tet1, Irf8, Bace2, Lcp1, Ces3a, Atp6v0b, Mapk14, Ube2a, Itgb2, Bbc3, Rab1a, Sh3bgr, Lbh, Itga7, Abhd13, Rft1, Bcat1, Zbtb22, Capg, Atf6b, Agap2, Slf1, Map1b,
Mrps9, Copz2, Alas1, Fbxw7, Itga5, Apobec3, Lad1, St13, Elavl1, Cers4, Zfp39, Synj1, Ung, Oser1, Abce1, Slc35a5, Tg, Hivep1, Calr, Ugt2b34, Uap1, Rnf19a, Eif3l, Psmd4, Ulk2,
Sorbs2, Piga, 1700025G04Rik, Tmco6, 4930523C07Rik, Wiz, Clptm1l, Ttl, Dennd11, Hivep3, Hdlbp, Edrf1, Atp1b2, Camk2a, Ubap1, Ccr2, Dcakd, Rnasek, Dmac2l, G3bp1, Fam8a1, Trappc9, Glrx2, Stard13, Taf1,
Slc26a6, Bin1, Uri1, Kif13a, Nop56, Cxcl1, Copg1, Cul9, Kdsr, Lcat, Kcnj10, Degs1, Gnai3, Eppk1, Abcg8, Nampt, Sipa1, Rnf20, Dntt, Lilrb4b, Scn10a, Nol10, Lrch1, Syt4, Ap1b1,
Alg11, Grm3, Ncam1, Mrpl3, Dock5, Galnt4, Nbr1, Mrps35, Slc37a3, Srp72, Septin1, Lipa, Ubl3, Ttll1, Pgpep1, Lima1, Scrt1, Pum2, Plod1, Lsm14b, Syap1, Urb2, Gna11, Snx25, Srr,
Abcd3, Dennd5a, Slc2a1, Proz, Vrk3, Tle4, Prodh, Cytl1, Cpeb2, Anapc2, Gmpr, Cfi, Ap3d1, Etaa1, Tecpr1, Sin3b, Kat7, Mon2, Itih1, Creg1, Birc6, Ctdsp2, Gcnt1, Clk3, Arhgap19,
Tpk1, Oga, Slc33a1, Nav2, Pbrm1, Tef, Itih3, Pik3cb, Nrbp1, 4930503L19Rik, Uba6, Trim11, Elmo2, Ifi208, C9orf72, Golga4, Dmtf1, Prr5, St8sia1, Elovl2, Rnf39, Tmem120a, Mosmo, Mrpl28, Slc10a7,
Tspan17, Fam171a1, Rmdn1, Eif1b, Rab6a, Atg7, Sos2, Nrp1, Snx29, Sf3a3, Laptm4a, Slc25a32, Itih5, Alad, Uba1, Myo1e, Coro1a, Rpl37, Prpf38b, Etfbl, Il10, Pfkl, Etfa, Parp6, Stra6,
Lonp1, Ppp2cb, Kdm4b, Ccnl1, Timm29, Zmynd19, Phldb1, Zbtb35, Trip11, Acss1, Sh3d19, Chd2, Il6st, Macroh2a1, Tox4, Osbp2, Esam, Arid2, Tbl2, Ndrg2, Ro60, Map3k11, Ift56, Slc7a5, Mdh2,
Runx1t1, Dnajb9, Des, Carm1, Kif22, Ttc36, Tfe3, Gsk3b, Ssx2ip, Prdx3, Rfc4, Eif3f, Lsm2, Crp, Diaph2, Amer1, Cdh5, Selenbp1, Dmap1, Rabggta, Uba7, Pigq, Pcca, Nipsnap2, Aldoc,
Fam53b, Fam81a, Dlg2, Sgo2a, Gdpgp1, Ccdc69, Trim28, Zfpm2, Nup37, Gjb1, Clic4, Ndufb7, Ube2k, Casq2, Setd1a, Tomm34, Wdr41, Zfp207, Zfp638, Hmmr, Nwd2, Zfp160, Nhlh2, Bcl9l, Lrrk1,
Gle1, Rgs16, Gpr34, Phka2, H3f3b, Bola1, Pars2, Aspm, Herc3, Fblim1, G6pdx, Uprt, Pxmp2, Mmut, Pcsk7, Ppp4r3a, Glcci1, Setd4, Rbm12, Hspa14, Abraxas1, Ppwd1, Dio1, Gclm, Rpl7l1,
Tmt1b, Nup205, Nono, Sacs, Zfp704, Pptc7, Dcaf6, Gstt1, Plpp6, Son, Cct4, Rabep1, Gtpbp1, Mettl14, Edem3, Zkscan1, Mrpl58, Med23, St6gal1, Ifi213, Rtn4, Plpp1, Gstp1, Colq, Casp2,
Atf6, Cyba, Mobp, Adam15, Pgm5, Gpnmb, Otud7b, Cul5, Idua, Parp2, Cog6, Pdcd1, Thoc6, Cdc5l, Kif3b, Cd82, Bcar1, Agt, Tbc1d2b, Fcf1, Hdac5, Cmah, Sqor, Ccdc90b, Tnfrsf9,
Corin, Mpv17, Supt16, Tcf7l2, Klf6, Atf3, Psma2, Gprc5b, Tbc1d8b, H1f0, Glo1, Pced1b, Lrrc8b, Echs1, Fbh1, Frrs1, Rnf141, Endod1, Ctnna1, Wwp1, Hyal1, Nr2c2, Ifi35, Ccng2, Cyb561a3,
Ptges3l, Flrt2, Timd2, Paf1, Kdm1b, Fkbp5, Ccne2, Gstp3, Sap30, Arvcf, Kpna4, Kansl1l, Prkar2a, Smad7, Il10rb, Gmfb, Pdxdc1, Pclo, Trdn, Ccar1, Hdac3, Idh3b, Cbx5, Ncf4, Amz2,
Meis2, Il2rb, Plpp5, Mfsd6, Arid5b, Rnf11, Cenpb, Ckm, Usp37, Pik3c2a, Arid4b, Parp12, Gba2, Cnnm3, Babam2, Saa4, Hivep2, Creb3, Sidt2, Kbtbd11, Rbm27, Pcnt, Orc3, Bcdin3d, Nom1,
Dcps, Ptov1, Ddx23, Picalm, Klhl9, Phlda1, Cmbl, Casc3, Pvr, Stard4, Ddc, Tlk2, Zfp738, Mrpl4, Kat5, Aldob, Tmem127, Maml3, Angptl6, Cyria, Inf2, Eva1b, Cap2, Ptgr3, Lrrc2,
Mtx2, Sbno1, Wdr73, Cd44, Nsg2, Klf15, Clcn6, Naa10, Tmem256, Tnpo3, Rfx1, St7l, Gusb, Shb, Atp8b4, Mmp14, Foxn2, Arhgap39, Nol12, Tm9sf2, Bmp4, Ankfy1, Mrpl50, Kdm7a, Zfp830,
Chd3, Zc3h6, Fbxo33, Ifitm3, Atp5po, Snx9, Il1rap, Vat1, Ctdp1, Gulo, Gm49776, Ppp1r9a, Slx4, Mif4gd, Irf2bpl, Klhl23, Ppt1, Mfsd8, Mob1a, Ric1, Retreg3, Cenpw, Zfp36l2, Trim2, Stn1,
Zeb1, Mrpl44, Jun, Abat, Acad9, Txndc16, Gpr174, Btla, Madd, Minpp1, Pfdn2, E2f7, Kcnk3, Tmx1, Parp9, Tab3, Dnpep, 9530068E07Rik, Fads3, Mpp1, Ncam2, Ppp2r3c, Edem1, Scaf1, Spata2l,
Gpsm2, St3gal1, Bag4, Zfp617, Pebp1, Ttc27, Rab14, Sec31b, Samtor, Bpnt2, Serinc5, Mcl1, Slc12a2, Cpn1, Cab39l, Pigs, Pitpna, Plcxd1, Gria2, Sec24d, Cdnf, Dhx36, Irf3, Rnf181, Mast4,
Znhit1, Prr14l, Erbin, Kdm4a, Ftsj1, Cggbp1, Mia3, Hccs, Gm28035, Pou6f1, Arhgap42, Maged2, Smarca4, Trp53, Ing5, Rasal2, Raver1, Ddx3x, Cpne2, Zdhhc3, Tusc2, Vegfa, Slc25a29, Ppp1r12c, Esyt2,
Ankrd50, Ldb1, Jpt1, Dhx40, Smc3, 2310022B05Rik, Abcg2, Ptk2, Eef1a2, Tnrc6c, Clcn1, Zbtb7a, Plk1, Cyp2s1, Bora, Gon7, Net1, Padi3, Abl1, Iba57, Ctnna3, Chd6, Htatsf1, Ndufa8, Col3a1,
Itch, Cptp, A930004D18Rik, Usp18, Adh4, Iqsec2, Prr36, Ctsf, Angel2, Ccdc88b, Stx6, Ddx42, Mapk9, Nubp1, Kif5b, Nmt2, Cd151, Uty, Hnrnpc, Hsd17b12, Arln, Icam1, Kcnt2, Dipk1a, Ckap5,
Eef2k, Cul4a, Fam169b, St8sia4, Ago3, Borcs7, Septin9, S1pr4, Rpap2, Fastkd5, Limk2, Git2, Uox, Akr1b10, Slc10a5, Bbs10, Tram2, Fam89b, Mrpl35, Vsir, Slc25a13, Prkcsh, Btbd7, Serinc1, Rsbn1l,
Inka1, Cmtm7, Itpripl1, Filip1l, Smim10l1, Smpd3, Ist1, Tmem214, Abtb1, Pdp2, Ifi207, Sec23b, Onecut2, Atl3, Dip2a, Thrap3, Kctd1, Psat1, Capn3, Syncrip, Prr11, Nxf1, Atxn7, Tatdn2, Crebbp,
Wdr48, Ipo9, Tns1, Aoc3, Ier2, Sppl2a, Tacc1, Pycr3, Tnks, 2610008E11Rik, Rcc2, Nuf2, Cyp3a25, Parp4, Wwp2, Afg3l1, Diaph3, Nme2, Lmf2, Pcif1, Rbm10, Mctp1, Zfp654, Themis2, Cenatac,
Trip12, Bsg, Vps33b, Nsun4, Slc25a36, Dnajb11, Tyk2, Trmt6, Trip10, Ociad1, Acaa2, Epha7, Slc19a1, Txn1, Hectd3, Rbak, Adam17, Agpat3, Pias4, Pigc, Hagh, Ccnc, Camsap2, Msn, Senp7,
Xylt1, Ube2l6, Kif3c, Pofut1, Rpl41, Psmd7, Maff, Nfkb1, Cers5, Zbtb25, Lifr, Eif4g2, Adamts15, Wipf1, Gdf11, Man2c1, Cdc25b, Thap2, Tcf25, Bcl7a, Eif2a, Arhgap26, Itpripl2, Bclaf1, Ciita,
Col18a1, Tmem245, Lrrc58, Cep135, Slco3a1, Brd1, Sh2b3, Clec2d, Nup160, Ppm1b, Pkn2, Gstt3, Luzp1, Dapk1, Med15, Cntnap1, Stx18, Lcn2, Adamts7, Slain1, Cbl, Csf2rb2, Desi2, Myl7, Ambp,
Pdik1l, Ypel2, Greb1l, Man2a2, Pik3r4, Slk, Bahd1, Col14a1, Rpl4, Pros1, Usp49, Eloc, Tnrc6b, Slc9a8, Zfp275, Rab5if, Tbkbp1, Adgrl2, Nudt16l1, Astn2, Kat6b, Hnrnpll, Aco2, Nvl, Pkp4,
Sh3bgrl3, Tbc1d22b, Dmwd, Cldnd1, D5Ertd579e, Bdp1, Spry1, Lair1, Ipo5, Tnfrsf1a, Sowaha, Slc49a4, Slc20a1, Dusp6, Msantd4, Pcdhac2, Pom121, Pdk4, P2ry13, Rasa1, Chrnb2, Arhgap12, Noc2l, Dop1b, Zfp248,
Mrps23, Ostf1, Pigr, Clasp1, Mthfr, Rnpep, Smc6, Etf1, Nfkbib, Nek7, Plekhn1, Gadd45gip1, Ahi1, Ssr1, Psmd6, Npc1, Tut7, Bcl2l11, Ppme1, Mrpl10, Pirb, Ppp4r2, H1f2, Srrm1, Gpt,
Serpina3n, Zmym2, Nup98, Klf9, Irs2, Tubgcp3, Prrc2a, Stat2, BC004004, Rnf121, Alg14, Slc36a1, Apoe, Tbrg1, Snip1, Slc9a1, H2az1, Myo9a, Derpc, Il1rn, Mink1, Hilpda, Mcf2l, Slc41a2, Tlr3,
Ap1m1, Tcf15, Lrp6, Map3k8, Wdr11, Ezr, Asb6, Sharpin, Tigar, Card11, Zfp800, Tgm2, Rnf111, Zfp81, Cdc123, Mecp2, Champ1, Wipi2, Glipr2, Unc80, Pip4p2, Sel1l, Isyna1, Tut1, Dis3,
Slc25a37, Sat1, Golm2, Col4a1, Aagab, Ifi27l2a, Nphp3, Arhgdia, Mlh1, Sdr42e1, Casp7, Ubfd1, Resf1, Smpdl3a, Pdzd8, Tfcp2, Map3k4, Pou3f3, Ik, Ccser2, Pcdhga6, Aox1, Stard9, Cx3cr1, Cpe,
Atp8a2, Arl2bp, Aff4, Traf3, Matcap1, Fbxo45, Dhrs9, Sema6d, Zbtb14, Msi2, Pi4ka, Cdt1, Imp4, Slc27a1, Gpi1, Dgcr2, Pepd, Tars3, Litaf, Sympk, Rbm33, Tlr12, Cep295, Fcsk, Ttyh2,
Lpcat3, Kcnh1, Tnfaip1, Lbr, Pdcd11, Hspa4, Dop1a, Pcdhga5, Sec61a1, Pex10, Ttc1, Lrig1, Atp10a, Frem2, Tbl1xr1, Flt1, Anxa3, Fign, Adprm, Rad21, Dact3, Cfap97, Flt4, Tmsb4x, Tmem178b,
Srrm2, Raph1, Unc13a, Lratd2, Agpat1, Steap4, Rtkn, Cyb561d1, Asgr1, 2510009E07Rik, Stc2, Atxn10, Fyn, Tbc1d10c, Plcl1, Comt, Mapre3, Heca, Stat3, Foxa2, Ngly1, Mnt, Cry2, Trnt1, Unc45b,
Scn2a, Trim26, Unc45a, B9d2, 4833420G17Rik, Azgp1, Ercc8, Tinagl1, Man1a2, Pigp, Zfp369, Tspan13, Klf3, Pkn1, Prkar1a, Asf1b, Psen2, Anapc4, Prkacb, Mettl9, Myb, Ikzf1, Tbc1d10b, Necap1, Rnf34,
Cyp1a2, Vps36, Fnbp4, Dpy19l1, Ube3c, Pofut4, Cyp2e1, Hdhd2, Vsnl1, Glul, Pgm1, Gosr1, Neurl4, Dock4, Hnrnpr, Cdk14, Hpn, Ube2c, Kxd1, Cd164, Acot7, Capns1, Gpat2, Epha6, Dhrs7,
Vps51, Ppp2ca, Dalrd3, Trmt5, Cnppd1, Hsph1, Fbxl14, Map2, Ctla4, Smad3, Polr1e, Nfatc2ip, Zfp266, Slc30a9, Cmas, Abca5, Mkrn1, Strn, Med9, Kpna2, Kctd12b, Usp31, Cnot9, Nup93, Mgarp,
Dusp4, Ece1, Notch1, Ctss, Cbll1, Sgk3, Hs6st1, Cyp2c29, Polm, Hrg, Mettl3, Xdh, Tmem181a, Grk5, Rab11fip4, 9930012K11Rik, Lamc2, Zbtb9, Nup88, Slc3a2, Dhcr7, Ndufa10, Rtn4ip1, Fbxo32, U2surp,
Slc25a24, Mocs1, Itk, Psma7, Acsl5, Cdk2, Foxj3, Dgka, Cd163, Glud1, Skil, Cpox, Tnfaip8, Gramd1b, Dcaf10, Txnip, Tes, Pagr1b, Sell, Oas3, Ddhd2, Micos13, Map3k5, Kmt5c, Cyrib,
Mrpl32, Nup188, Runx1, Mynn, Kcnb1, Gpr146, Ibtk, Hgs, Knstrn, Dhcr24, Inpp1, Otub1, Fbxl12, Pfkfb4, Xrn2, Grem2, Zfp26, Dusp16, Foxq1, Akap8, Cbr4, Tigd2, Mtus2, Gm35315, Cox14,
Agl, Secisbp2, Man2b1, Atp6v0e, Mup17, Hsh2d, Ptpn23, Slc25a11, Ppp1r7, Mitf, Ppard, Septin7, Mdc1, Fzr1, Ucp3, Atg9a, Bcam, Vti1b, Sh3pxd2a, Mllt3, Gnl3l, Dnmbp, Ank, Gem, 6430548M08Rik,
Rbm45, Mtf1, Xirp1, Rab8b, Fsd1l, Chmp2b, Kcnk1, Unc13b, Dennd2d, Sec24b, Plcxd2, Srsf10, Afg2a, Tsc22d2, Ttk, Daxx, Map2k2, Tle3, Pcdhga11, Mob3c, Tfip11, Garem1, Alcam, Fam193a, Senp5,
Paqr9, Stk10, Zfp445, Usp40, Acbd3, Snx19, Lamc1, Bub1b, Hip1, Tns3, Prob1, Arhgef3, Unc5b, Myot, Ago2, Brwd3, Ptger2, H1f5, Rock2, Ces3b, Arid3a, Mfn1, Vkorc1, Ufsp1, Efhd2,
Snd1, Rab12, Stxbp5, Anln, Ralgps1, Exoc6b, Neu3, Fbxo5, Zfp217, Acsl1, Ptar1, Cttnbp2, Cad, Ikzf4, Clu, Aftph, Lpin1, Ncs1

Targets supported by HITS-CLIP, Luciferase Reporter Assay (1):
Rictor

Targets supported by HITS-CLIP, Microarrays (142):
- 6030458C11Rik (RIKEN cDNA 6030458C11 gene)
- Acvr2b (activin receptor IIB)
- Adrb3 (adrenergic receptor, beta 3)
- Alg3 (ALG3 alpha-1,3- mannosyltransferase)
- Alkbh4 (alkB homolog 4, lysine demethylase)
- Ankrd49 (ankyrin repeat domain 49)
- Arid3b (AT-rich interaction domain 3B)
- Asnsd1 (asparagine synthetase domain containing 1)
- Aven (apoptosis, caspase activation inhibitor)
- Bysl (bystin-like)
- Castor1 (cytosolic arginine sensor for mTORC1 subunit 1)
- Ccnf (cyclin F)
- Ccnj (cyclin J)
- Cdc25a (cell division cycle 25A)
- Cdc6 (cell division cycle 6)
- Cdk8 (cyclin dependent kinase 8)
- Cdyl (chromodomain protein, Y chromosome-like)
- Cecr2 (CECR2, histone acetyl-lysine reader)
- Cemip2 (cell migration inducing hyaluronidase 2)
- Ciao2a (cytosolic iron-sulfur assembly component 2A)
- Clp1 (CLP1, cleavage and polyadenylation factor I subunit)
- Cnot11 (CCR4-NOT transcription complex, subunit 11)
- Coil (coilin)
- Dcaf15 (DDB1 and CUL4 associated factor 15)
- Dcun1d4 (defective in cullin neddylation 1 domain containing 4)
- Dhx8 (DEAH-box helicase 8)
- Dicer1 (dicer 1, ribonuclease type III)
- Dna2 (DNA replication helicase/nuclease 2)
- Dpagt1 (dolichyl-phosphate N-acetylglucosaminephosphotransferase 1)
- Dpf2 (double PHD fingers 2)
- Dpp3 (dipeptidylpeptidase 3)
- Dtx2 (deltex 2, E3 ubiquitin ligase)
- Dusp7 (dual specificity phosphatase 7)
- E2f5 (E2F transcription factor 5)
- E2f6 (E2F transcription factor 6)
- Elp1 (elongator complex protein 1)
- Eme1 (essential meiotic structure-specific endonuclease 1)
- Ercc2 (excision repair cross-complementing rodent repair deficiency, complementation group 2)
- Ergic1 (endoplasmic reticulum-golgi intermediate compartment 1)
- Ero1a (endoplasmic reticulum oxidoreductase 1 alpha)
- Etnk2 (ethanolamine kinase 2)
- Eya3 (EYA transcriptional coactivator and phosphatase 3)
- Fastkd1 (FAST kinase domains 1)
- Fat2 (FAT atypical cadherin 2)
- Gga3 (golgi associated, gamma adaptin ear containing, ARF binding protein 3)
- Ggta1 (glycoprotein galactosyltransferase alpha 1, 3)
- Glrx (glutaredoxin)
- Golga7 (golgin A7)
- Golm1 (golgi membrane protein 1)
- Hic2 (hypermethylated in cancer 2)
- Hif1an (hypoxia-inducible factor 1, alpha subunit inhibitor)
- Iars1 (isoleucyl-tRNA synthetase 1)
- Igdcc3 (immunoglobulin superfamily, DCC subclass, member 3)
- Igf2bp3 (insulin-like growth factor 2 mRNA binding protein 3)
- Ints2 (integrator complex subunit 2)
- Iqcb1 (IQ calmodulin-binding motif containing 1)
- Jarid2 (jumonji and AT-rich interaction domain containing 2)
- Kbtbd8 (kelch repeat and BTB (POZ) domain containing 8)
- Kcnk5 (potassium channel, subfamily K, member 5)
- Kpna1 (karyopherin subunit alpha 1)
- Lgr4 (leucine-rich repeat-containing G protein-coupled receptor 4)
- Lrig3 (leucine-rich repeats and immunoglobulin-like domains 3)
- Med6 (mediator complex subunit 6)
- Med8 (mediator complex subunit 8)
- Mettl6 (methyltransferase 6, methylcytidine)
- Mtf2 (metal response element binding transcription factor 2)
- Mtmr7 (myotubularin related protein 7)
- Nasp (nuclear autoantigenic sperm protein (histone-binding))
- Nkap (NFKB activating protein)
- Nme4 (NME/NM23 nucleoside diphosphate kinase 4)
- Nr6a1 (nuclear receptor subfamily 6, group A, member 1)
- Nras (Nras proto-oncogene, GTPase)
- Pald1 (phosphatase domain containing, paladin 1)
- Pbx2 (pre B cell leukemia homeobox 2)
- Pcbp4 (poly(rC) binding protein 4)
- Pcgf3 (polycomb group ring finger 3)
- Pctp (phosphatidylcholine transfer protein)
- Pdpr (pyruvate dehydrogenase phosphatase regulatory subunit)
- Pfkfb1 (6-phosphofructo-2-kinase/fructose-2,6-biphosphatase 1)
- Pgap6 (post-glycosylphosphatidylinositol attachment to proteins 6)
- Pidd1 (p53 induced death domain protein 1)
- Pigm (phosphatidylinositol glycan anchor biosynthesis, class M)
- Pla2g15 (phospholipase A2, group XV)
- Plagl2 (pleiomorphic adenoma gene-like 2)
- Plekha8 (pleckstrin homology domain containing A8)
- Pnpo (pyridoxine 5'-phosphate oxidase)
- Polr3g (polymerase (RNA) III (DNA directed) polypeptide G)
- Ppp4c (protein phosphatase 4, catalytic subunit)
- Prdm1 (PR domain containing 1, with ZNF domain)
- Prdm4 (PR domain containing 4)
- Prtg (protogenin)
- Ptch1 (patched 1)
- Pus10 (pseudouridylate synthase 10)
- Qars1 (glutaminyl-tRNA synthetase 1)
- Rad54l2 (RAD54 like 2 (S. cerevisiae))
- Rbm38 (RNA binding motif protein 38)
- Rpusd2 (RNA pseudouridylate synthase domain containing 2)
- Rrm2 (ribonucleotide reductase M2)
- Rrp1b (ribosomal RNA processing 1B)
- S100pbp (S100P binding protein)
- Sall1 (spalt like transcription factor 1)
- Sall4 (spalt like transcription factor 4)
- Senp8 (SUMO peptidase family member, NEDD8 specific)
- Sephs2 (selenophosphate synthetase 2)
- Set (SET nuclear proto-oncogene)
- Sigmar1 (sigma non-opioid intracellular receptor 1)
- Sik1 (salt inducible kinase 1)
- Skp2 (S-phase kinase-associated protein 2)
- Slc1a5 (solute carrier family 1 (neutral amino acid transporter), member 5)
- Slc35b4 (solute carrier family 35, member B4)
- Slc38a4 (solute carrier family 38, member 4)
- Slc7a6 (solute carrier family 7 (cationic amino acid transporter, y+ system), member 6)
- Smarcad1 (SNF2 related chromatin remodeling ATPase with DExD box 1)
- Smarcd1 (SWI/SNF related BAF chromatin remodeling complex subunit D1)
- Spryd4 (SPRY domain containing 4)
- Srm (spermidine synthase)
- Stk40 (serine/threonine kinase 40)
- Sumf2 (sulfatase modifying factor 2)
- Taf5l (TATA-box binding protein associated factor 5 like)
- Tbc1d13 (TBC1 domain family, member 13)
- Tcf7l1 (transcription factor 7 like 1 (T cell specific, HMG box))
- Tfb1m (transcription factor B1, mitochondrial)
- Tgfbr1 (transforming growth factor, beta receptor I)
- Tgs1 (trimethylguanosine synthase 1)
- Trappc1 (trafficking protein particle complex 1)
- Trim71 (tripartite motif-containing 71)
- Ttll4 (tubulin tyrosine ligase-like family, member 4)
- Txn2 (thioredoxin 2)
- Usp10 (ubiquitin specific peptidase 10)
- Vps54 (VPS54 GARP complex subunit)
- Wnk3 (WNK lysine deficient protein kinase 3)
- Xpo4 (exportin 4)
- Xpot (exportin, tRNA (nuclear export receptor for tRNAs))
- Yeats4 (YEATS domain containing 4)
- Zbed3 (zinc finger, BED type containing 3)
- Zc3hav1l (zinc finger CCCH-type, antiviral 1-like)
- Zcchc3 (zinc finger, CCHC domain containing 3)
- Zfhx2 (zinc finger homeobox 2)
- Zfp280b (zinc finger protein 280B)
- Zfp473 (zinc finger protein 473)
- Zfp568 (zinc finger protein 568)
- Zfp710 (zinc finger protein 710)

Targets supported by HITS-CLIP, Microarrays, qCLASH (1):
- Smarcc1 (SWI/SNF related BAF chromatin remodeling complex subunit C1)

Targets supported by HITS-CLIP, qCLASH (20):
- Arrb1 (arrestin, beta 1)
- Atp2a2 (ATPase, Ca++ transporting, cardiac muscle, slow twitch 2)
- Bltp2 (bridge-like lipid transfer protein family member 2)
- Chd1 (chromodomain helicase DNA binding protein 1)
- Ctsa (cathepsin A)
- Fstl1 (follistatin-like 1)
- Iglon5 (IgLON family member 5)
- Kdelr2 (KDEL (Lys-Asp-Glu-Leu) endoplasmic reticulum protein retention receptor 2)
- mt-Co1 (cytochrome c oxidase I, mitochondrial)
- mt-Cytb (cytochrome b, mitochondrial)
- mt-Nd1 (NADH dehydrogenase 1, mitochondrial)
- mt-Nd4 (NADH dehydrogenase 4, mitochondrial)
- Mylk4 (myosin light chain kinase family, member 4)
- Pabpc1 (poly(A) binding protein, cytoplasmic 1)
- Rhobtb3 (Rho-related BTB domain containing 3)
- Tmem38b (transmembrane protein 38B)
- Ube2z (ubiquitin-conjugating enzyme E2Z)
- Ubr2 (ubiquitin protein ligase E3 component n-recognin 2)
- Ybx1 (Y box protein 1)
- Ywhae (tyrosine 3-monooxygenase/tryptophan 5-monooxygenase activation protein, epsilon polypeptide)

Targets supported by HITS-CLIP, qPCR (1):
Myc

Targets supported by Microarrays (52):
Trim6, Rabl3, Arhgap8, Mycn, Wdhd1, Prdm14, Lrrn4, Fgf15, Adamts14, Tmem231, Large2, Ddx19a, Trim67, Rrp12, Zfp975, Tarbp2, Pop1, Glt1d1, Tead4, Klk10, H2ax, Mcf2, Mmp11, Gm49342, Cyp2d11,
Zbtb26, Dnmt3b, Wdr31, Rbm19, Tstd3, Smpdl3b, Ca12, Gjb5, Ube2frt, Slc46a1, Lefty2, Nynrin, Dusp9, B3gnt7, Prr23a3, Tpgs2, Gli2, Igf2bp2, Tmppe, Lin28b, Ttpa, Porcn, Cdc34, Lefty1, Gjb3,
Rpp40, Igf2bp1

Targets supported by qCLASH (8):
Sass6, mt-Atp6, Oas2, Ftl1, Hmga2, mt-Co3, Alg9, mt-Co2

microRNA: mmu-let-7c-5p
